TCP1
Homo sapiens, Enrichr library huMAP

Set type: proteins that physically interact with the named protein or belong to its complex
Resource: http://proteincomplexes.org/

Genes (9):
- CCT2 (chaperonin containing TCP1 subunit 2)
- CCT4 (chaperonin containing TCP1 subunit 4)
- CCT5 (chaperonin containing TCP1 subunit 5)
- CCT6A (chaperonin containing TCP1 subunit 6A)
- CCT6B (chaperonin containing TCP1 subunit 6B)
- PDCL3 (phosducin like 3)
- TCEA1 (transcription elongation factor A1)
- TUBA3E (tubulin alpha 3e)
- TXNDC9 (thioredoxin domain containing 9)
